NRF1 (nuclear respiratory factor 1)
Homo sapiens, ChEA3 tissue library, innate immunity

Content: genes co-expressed with the factor in samples of this tissue

Co-expressed genes (300):
THOC6, GPATCH3, LIN37, EIF1, SAP30BP, RHBDD3, TSSC4, RP11-793H13.10, ZNHIT2, SCX, E4F1, UBE2J2, TNFRSF1B, ELMO3, TMEM222, CARD16, POMZP3, SDHAF2, SERTAD1, DNASE1L2, RAE1, C1orf50, STARD10, MOB2, PDRG1,
PTCHD3P1, EMD, ZGPAT, SGF29, RNF25, XAB2, RP4-583P15.15, EIF2B4, YJU2, USE1, CRY2, CTA-963H5.5, CFD, TPRA1, MTCP1, TRNAU1AP, AP5Z1, TEN1, CRYGS, ILKAP, PQBP1, MYBPC3, PINX1, CIAO2B, RBM22,
EMP3, CTSF, PSMC1, EGLN2, MED10, DIABLO, EIF1AD, TNNC2, NENF, LENG1, TACO1, BRMS1, EEF1D, TMEM187, ATG4D, RNASET2, TTC4, MCRIP1, WASH3P, CCDC12, LMF1, BUD31, CHMP1A, ZC3H10, ZNF212,
TM2D2, RP9, SRP68, CTU1, MRGBP, DAPK3, ZNF143, TMEM79, NFKBIB, YJU2B, MAD2L1BP, METRNL, FAM50A, MED27, C18ORF21, GFER, MAGOH, ZFAND2B, INAFM1, ZNF579, STX4, CHRNA10, EMG1, TOM1, OSGIN1,
HGS, ARFGAP1, TMEM115, EIF4EBP3, TMEM265, CHMP6, C11orf68, RP11-710M11.1, CATSPERH, PPP4C, TEN1-CDK3, RPS9, RAMAC, DOHH, TNIP2, TXNL4B, STX5, MCRIP2, RAB4B, CCDC152, AP003419.11, NANS, RNF185, ATRIP, RPL36AL,
SCO2, BMP8A, PSMB4, TMEM208, AC006011.4, RP13-512J5.1, GADD45GIP1, TBL3, SERTAD3, ALYREF, THAP3, IGFLR1, SPHK1, BACC1, TRAPPC6A, FBXL15, BATF, MRPL54, ARSA, UFD1, SIRT7, NAA60, TECRP1, RRP1, SEM1,
CYP2D7, C1QTNF12, MFSD6L, CHKB, LENG9, PLEKHO1, NOSIP, LAGE3, RALA, NR2C2AP, APTX, PIGH, ADRM1, MPDU1, BAG1, CHMP4B, ADPRM, RP11-435I10.4, SIRT6, HSD17B8, TIMM9, SPSB2, NDUFB11, WASHC1, SMG9,
JMJD6, SCNN1D, CTD-2192J16.22, TAF9, HRAS, GMEB2, ABCF1, ZFPM1, SAT2, ORAI1, PHKG1, BIN3, TNFRSF18, C1QA, PIAS4, AURKAIP1, CD99P1, NAPA, PSMD4, UQCC4, CT45A11P, EMC9, ZC3HC1, GABARAP, AC110615.1,
ZNF784, MAP2K3, EVA1B, SELENOO, EDF1, RNASEK-C17orf49, RNASE1, CCM2, RELB, ABTB1, ZGLP1, SPATA2L, PPIEL, ZNF155, CREB3, SDHAF1, FBXL12, MRPS2, VAV1, ARPC5L, MRPL14, KRTCAP3, SLC25A34, CASP1, NAT9,
TRMT10C, NQO2, ADAP1, KPTN, COMMD5, ASCC2, TRAPPC2B, DTX2, TMEM81, SURF1, PEX16, MRPL28, ZNF622, MB21D2, RBM4, C8orf76, FO538757.1, TRMU, KATNA1, FOLR2, PEF1, ATAD3B, GPAT4, CWC25, SURF2,
CTD-2510F5.6, RP11-574K11.31, RP11-134F2.8, FAM3D, MNMIP1, RBM42, MRNIP, TRAPPC3, RP4-756H11.5, EIF6, PSMB3, AOAH, RP11-2C24.9, INTS11, GS1-124K5.10, ATG101, RRP7A, SCN1B, CDC26, ELL, EXOSC4, RP11-434D12.1, ZP3, CCDC17, CHMP4A,
GPN2, CTNNBL1, ELAC1, PPP3CC, TCAP, XRRA1, RP11-178C3.1, MMACHC, MED7, BCL7B, NDUFA11, ATOX1, B3GNT4, SEMA6B, FPGS, NKX6-2, SMIM12, GTF2IRD1P1, PTRH2, RHOG, ARAF, OGFR, UBE2S, S100A4, COXFA4L3
